# Mature astrocyte, Brain

Organism: Homo sapiens
Source: CellMarker 2.0
Tissue: Brain
Condition: normal

Marker genes (1):
- SPARCL1 (SPARC like 1): experiment (PMID 34390642)

Cell Ontology: CL:0002627
Papers: Chromatin and gene-regulatory dynamics of the developing human cerebral cortex at single-cell resolution. Cell 2021 (PMID 34390642)
